Organism: Homo sapiens
Source: Enrichr library HMDB Metabolites
Set type: enzymes and proteins linked to a metabolite
Resource: http://www.hmdb.ca/downloads

Genes (43):
- BAAT (bile acid-CoA:amino acid N-acyltransferase)
- CYP2S1 (cytochrome P450 family 2 subfamily S member 1)
- CYP2F1 (cytochrome P450 family 2 subfamily F member 1)
- ALOX15B (arachidonate 15-lipoxygenase type B)
- CYP2J2 (cytochrome P450 family 2 subfamily J member 2)
- CYP2C19 (cytochrome P450 family 2 subfamily C member 19)
- ACOT4 (acyl-CoA thioesterase 4)
- ACOT2 (acyl-CoA thioesterase 2)
- CYP3A7 (cytochrome P450 family 3 subfamily A member 7)
- CYP2D6 (cytochrome P450 family 2 subfamily D member 6 (gene/pseudogene))
- PLA2G2E (phospholipase A2 group IIE)
- CYP3A4 (cytochrome P450 family 3 subfamily A member 4)
- CYP1A2 (cytochrome P450 family 1 subfamily A member 2)
- CYP4X1 (cytochrome P450 family 4 subfamily X member 1)
- PLA2G2D (phospholipase A2 group IID)
- PLA2G4B (phospholipase A2 group IVB)
- PLA2G5 (phospholipase A2 group V)
- PLA2G1B (phospholipase A2 group IB)
- ACOT7 (acyl-CoA thioesterase 7)
- CYP2A7 (cytochrome P450 family 2 subfamily A member 7)
- CYP2C8 (cytochrome P450 family 2 subfamily C member 8)
- CYP4Z1 (cytochrome P450 family 4 subfamily Z member 1)
- ALOX15 (arachidonate 15-lipoxygenase)
- PLA2G2F (phospholipase A2 group IIF)
- CYP2B6 (cytochrome P450 family 2 subfamily B member 6)
- CYP2A13 (cytochrome P450 family 2 subfamily A member 13)
- CYP1B1 (cytochrome P450 family 1 subfamily B member 1)
- PLA2G10 (phospholipase A2 group X)
- CYP4B1 (cytochrome P450 family 4 subfamily B member 1)
- PLA2G4A (phospholipase A2 group IVA)
- CYP1A1 (cytochrome P450 family 1 subfamily A member 1)
- CYP2A6 (cytochrome P450 family 2 subfamily A member 6)
- ACOT8 (acyl-CoA thioesterase 8)
- PLA2G6 (phospholipase A2 group VI)
- PLA2G3 (phospholipase A2 group III)
- ALOX5 (arachidonate 5-lipoxygenase)
- PLA2G12B (phospholipase A2 group XIIB)
- CYP3A43 (cytochrome P450 family 3 subfamily A member 43)
- CYP19A1 (cytochrome P450 family 19 subfamily A member 1)
- CYP2C9 (cytochrome P450 family 2 subfamily C member 9)
- PLA2G2A (phospholipase A2 group IIA)
- CYP2E1 (cytochrome P450 family 2 subfamily E member 1)
- CYP3A5 (cytochrome P450 family 3 subfamily A member 5)

Set: Linoleic acid (HMDB00673)
